OS-RC-2
Homo sapiens, Harmonizome dataset COSMIC Cell Line Gene CNV Profiles

A immortal human kidney-derived cell line cell that has the characteristics: Renal tumor cell from a Japanese. Transplantable to nude mice. (Cell Line Ontology, CLO_0050889)

Set type: cell line
Association: gene-cell line associations by copy number variation of gene across cell lines
Measurement: copy number variation by microarray

Low copy number (6):
LOC494127, LINC02872, MIR4767, PUDP, STS, HCG4B
